# intestinal obstruction

Organism: Homo sapiens
Source: Harmonizome dataset HPO Gene-Disease Associations
Set type: phenotype
Association: gene-phenotype associations by mapping disease genes to disease phenotypes
Measurement: association by data aggregation

Genes (73):
APC BMPR1A CAVIN1 CFM1 CFTR CTLA4 CTNNB1 ECE1 EDN3 EDNRB EFEMP2 EPCAM ERCC2 ERCC3 EWSR1 F5 FAH FBLN5 FOXP3 GDNF GTF2H5 GUCY2C HLA-DPB1 HMBS JAK2
JAK3 KIT KRAS L1CAM LRRFIP2 MEFV MLH1 MLH3 MSH2 MSH6 MT-CO1 MT-CO2 MT-CO3 MT-ND1 MT-ND4 MT-ND5 MT-ND6 MT-TF MT-TH MT-TL1 MT-TQ MT-TS1 MT-TS2 MT-TW MTRFR
MVK NOTCH3 NRTN PDGFRA PDGFRB PIK3CA PMS1 PMS2 PRTN3 PTEN PTPN22 RET SDHA SDHB SDHC SDHD SLC6A8 SOX10 STK11 TBCE TGFBR2 TNFRSF1A WT1

Link: http://compbio.charite.de/hpoweb/showterm?id=HP:0005214
